# inviable (part 4 of 4)

Organism: Saccharomyces cerevisiae S288C
Source: Saccharomyces Genome Database phenotype annotations
Aspect: observable

The inability to grow under standard growth conditions. For S. cerevisiae, this means that visible colonies are not formed from single cells on complete glucose medium (YPD) plates at 30 deg C under normal atmospheric conditions.

Genes whose perturbation gives this phenotype, continued:
- SMC6 (DNA repair protein SMC6): repressible, classical genetics, permissive temperature PMID:42597752
- SMD1: null, classical genetics PMID:8346029; null, systematic mutation set PMID:12140549
- SMD2: null, systematic mutation set PMID:12140549
- SMD3: null, systematic mutation set PMID:12140549
- SME1: null, classical genetics PMID:8918241; null, systematic mutation set PMID:12140549
- SMP3: null, systematic mutation set PMID:12140549
- SMT3: null, systematic mutation set PMID:12140549
- SMX2: null, systematic mutation set PMID:12140549
- SMX3: null, systematic mutation set PMID:12140549
- SND3: null, systematic mutation set PMID:20413493
- SNM1: null, classical genetics PMID:7958920; null, systematic mutation set PMID:12140549
- SNP1: null, systematic mutation set PMID:12140549
- SNR128: null, classical genetics PMID:2850487
- SNR14: null, classical genetics PMID:2440583
- SNR30: null, classical genetics, haploid spore from diploid strain GY45; GY45 = VB2-20A X CHL2881-1C PMID:2898766
- SNT309: null, systematic mutation set PMID:20413493
- SNU114: null, classical genetics PMID:10773443; null, systematic mutation set PMID:12140549; null, classical genetics PMID:32333448
- SNU13: null, classical genetics PMID:11720284; null, systematic mutation set PMID:12140549
- SNU23: null, classical genetics PMID:11720284; null, systematic mutation set PMID:12140549; null, classical genetics PMID:11673470
- SNU56: null, systematic mutation set PMID:12140549
- SNU71: null, systematic mutation set PMID:12140549
- SOF1: null, classical genetics PMID:8508778; null, systematic mutation set PMID:12140549
- SOG2: null, systematic mutation set PMID:12140549
- SPB1: null, classical genetics PMID:10556316; null, classical genetics PMID:10648622; null, systematic mutation set PMID:12140549
- SPB4: null, systematic mutation set PMID:12140549
- SPC105: null, systematic mutation set PMID:12140549; null, classical genetics, grows normally for about 3 generations, arrests as 9-28 cell microcolony PMID:14565975
- SPC110: null, systematic mutation set PMID:12140549; conditional, homozygous diploid, elevated temperature (33°C), ploidy-specific lethality; tetraploid derivative of the ts allele is temperature sensitive at 33°C a PMID:17024086; overexpression, classical genetics PMID:32374651
- SPC19: null, systematic mutation set PMID:12140549
- SPC24: null, systematic mutation set PMID:12140549; reduction of function, classical genetics PMID:23334295
- SPC25: null, systematic mutation set PMID:12140549; reduction of function, classical genetics PMID:23334295
- SPC29: null, systematic mutation set PMID:12140549; reduction of function, classical genetics PMID:19269975
- SPC3 (signal peptidase complex subunit SPC3): null, systematic mutation set PMID:12140549
- SPC34 (Spc34p): null, systematic mutation set PMID:12140549
- SPC42: null, systematic mutation set PMID:12140549; overexpression, systematic mutation set PMID:16455487
- SPC72: null, classical genetics PMID:9670012; overexpression, classical genetics PMID:9670012
- SPC97: null, classical genetics PMID:9130700; overexpression, classical genetics, toxic effect is suppressed by co-overexpression of SPC98 or TUB4 PMID:9130700; null, systematic mutation set PMID:12140549; 1 more
- SPC98 (Spc98p): null, classical genetics, arrest as microcolonies containing 2-4 large-budded cells PMID:8670895; overexpression, classical genetics, toxic effects with a non-reversible loss of viability PMID:8670895; null, systematic mutation set PMID:12140549; 1 more
- SPN1: null, systematic mutation set PMID:12140549; null, classical genetics PMID:12524336
- SPO13: overexpression, systematic mutation set PMID:16455487
- SPP2: null, systematic mutation set PMID:12140549
- SPP381: null, systematic mutation set PMID:12140549
- SPP382: null, systematic mutation set PMID:12140549; null, classical genetics PMID:16357217
- SPP41: null, classical genetics PMID:8005438; null, systematic mutation set PMID:12140549
- SPT10 (Spt10p): overexpression, classical genetics, overexpression is toxic to wt cells PMID:35735140
- SPT14: null, systematic mutation set PMID:12140549
- SPT15 (TATA-binding protein): reduction of function, classical genetics PMID:1569955; null, systematic mutation set PMID:12140549
- SPT16: null, systematic mutation set PMID:12140549
- SPT21: overexpression, systematic mutation set PMID:16455487
- SPT5: null, classical genetics PMID:1840633; null, systematic mutation set PMID:12140549
- SPT6: null, classical genetics PMID:3029564; null, systematic mutation set PMID:12140549; null, classical genetics PMID:40972526
- SQT1: null, systematic mutation set PMID:12140549; unspecified, classical genetics PMID:26112308
- SRB4: null, systematic mutation set PMID:12140549
- SRB6: null, systematic mutation set PMID:12140549
- SRB7: null, systematic mutation set PMID:12140549
- SRM1: null, systematic mutation set PMID:12140549
- SRP1: null, systematic mutation set PMID:12140549
- SRP101: null, systematic mutation set PMID:12140549; null, systematic mutation set PMID:20413493
- SRP102: null, classical genetics PMID:10773443; null, systematic mutation set PMID:12140549; overexpression, systematic mutation set PMID:16455487; 1 more
- SRP14: null, systematic mutation set PMID:12140549; null, systematic mutation set PMID:20413493
- SRP21: null, systematic mutation set PMID:12140549; null, systematic mutation set PMID:20413493
- SRP54: null, classical genetics PMID:2187859; null, systematic mutation set PMID:12140549
- SRP68 (signal recognition particle subunit SRP68): null, systematic mutation set PMID:12140549; null, systematic mutation set PMID:20413493
- SRP72 (signal recognition particle subunit SRP72): null, systematic mutation set PMID:12140549; null, systematic mutation set PMID:20413493
- SRV2: null, classical genetics PMID:2158860
- SSC1: null, classical genetics PMID:3035571; null, systematic mutation set PMID:12140549
- SSD1: overexpression, classical genetics, overproduction confers dominant lethal phenotype PMID:19962308
- SSL1: null, classical genetics PMID:1340463; null, systematic mutation set PMID:12140549
- SSL2: unspecified, classical genetics PMID:1333609; null, systematic mutation set PMID:12140549; unspecified, classical genetics PMID:15141027
- SSS1: null, classical genetics PMID:8223425; null, systematic mutation set PMID:12140549
- SSU72 (RNA polymerase II subunit A C-terminal domain phosphatase): null, systematic mutation set PMID:12140549
- SSY1: null, systematic mutation set PMID:12140549
- SSY5: null, systematic mutation set PMID:12140549
- STE12: overexpression, classical genetics, When cells overproducing STE12 from gal-inducible promoter were inoculated onto galactose plate that PMID:2193847; overexpression, systematic mutation set PMID:16455487
- STH1: null, classical genetics PMID:1549132; null, classical genetics PMID:1396591; null, systematic mutation set PMID:12140549
- STN1: null, classical genetics PMID:9042864; null, systematic mutation set PMID:12140549; null, classical genetics, germinating spores undergo 1-2 divisions PMID:22377634; 1 more
- STP3: overexpression, systematic mutation set PMID:16455487
- STS1: null, systematic mutation set PMID:12140549; reduction of function, classical genetics PMID:32041904
- STT3: null, classical genetics PMID:7588624; reduction of function, classical genetics PMID:18046457
- STT4: null, classical genetics PMID:8288577; null, systematic mutation set PMID:12140549
- STU1: null, classical genetics, null mutant germinates and undergoes one to two cell divisions, arresting with large buds; a percent PMID:7806575; null, systematic mutation set PMID:12140549
- STU2: null, classical genetics PMID:9382872; null, systematic mutation set PMID:12140549; conditional, homozygous diploid, elevated temperature (30°C), ploidy-specific lethality; tetraploid derivative of the ts allele is temperature sensitive at 30°C a PMID:17024086
- SUA5: null, systematic mutation set PMID:12140549
- SUA7 (transcription factor SUA7): null, classical genetics PMID:1547497; null, systematic mutation set PMID:12140549
- SUB2: null, classical genetics PMID:11156604; null, systematic mutation set PMID:12140549
- SUI1: null, systematic mutation set PMID:12140549; reduction of function, classical genetics PMID:19751744
- SUI2 (translation initiation factor eIF2 subunit alpha): null, classical genetics PMID:2649894; null, systematic mutation set PMID:12140549
- SUI3: null, classical genetics PMID:3136928; null, systematic mutation set PMID:12140549
- SUP35: null, systematic mutation set PMID:12140549
- SUP45: null, systematic mutation set PMID:12140549
- SUP61: gain of function, classical genetics, amber and ochre suppressor mutant alleles are recessive lethal because they alter the function of th PMID:6750138; null, systematic mutation set PMID:24453985
- SWC4: null, systematic mutation set PMID:12140549; null, classical genetics PMID:18212047
- SWD2: null, systematic mutation set PMID:12140549
- SWI1 (Swi1p): null, systematic mutation set PMID:12140549
- SWI4: null, homozygous diploid, a/α zygotes produce microcolonies of 1-10 greatly swollen, misshapen cells PMID:1832336
- SWI6 (transcriptional regulator SWI6): null, systematic mutation set PMID:20413493
- SWP1: null, systematic mutation set PMID:12140549
- SWT1: overexpression, classical genetics, galactose induction, 3 days PMID:19127978
- SXM1: dominant negative, classical genetics PMID:16581791
- SYF1: null, classical genetics PMID:11105756; null, systematic mutation set PMID:12140549
- SYH1: overexpression, classical genetics, high levels of overexpression cause lethality PMID:18327588
- TAD2: null, systematic mutation set PMID:12140549
- TAD3: null, systematic mutation set PMID:12140549
- TAF1: null, systematic mutation set PMID:12140549
- TAF10: null, classical genetics PMID:8962109; null, classical genetics PMID:8662725; null, systematic mutation set PMID:12140549
- TAF11: null, classical genetics PMID:8962109; null, classical genetics PMID:9083082; null, systematic mutation set PMID:12140549
- TAF12: null, classical genetics PMID:8962109; null, systematic mutation set PMID:12140549
- TAF13: null, classical genetics PMID:8962109; null, systematic mutation set PMID:12140549
- TAF3: null, systematic mutation set PMID:12140549
- TAF4 (Taf4p): null, systematic mutation set PMID:12140549
- TAF5: null, classical genetics PMID:10407271; null, systematic mutation set PMID:12140549
- TAF6: null, systematic mutation set PMID:12140549
- TAF7: null, classical genetics PMID:8962109; null, systematic mutation set PMID:12140549; null, classical genetics PMID:35554494; 1 more
- TAF8 (Taf8p): null, systematic mutation set PMID:12140549
- TAF9: null, classical genetics PMID:8962109; null, systematic mutation set PMID:12140549
- TAH11 (Tah11p): null, classical genetics PMID:9301024; null, systematic mutation set PMID:12140549
- TAH18: null, systematic mutation set PMID:12140549
- TAM41: null, systematic mutation set PMID:12140549
- TAO3: null, systematic mutation set PMID:12140549
- TAP42: null, classical genetics, spores germinate, complete 1-3 rounds of division, and arrest uniformly as large unbudded cells PMID:8756348; null, systematic mutation set PMID:12140549
- TBF1: null, systematic mutation set PMID:12140549
- TCP1 (chaperonin-containing T-complex alpha subunit TCP1): null, classical genetics PMID:1901944; null, classical genetics, germinated spores arrest as large, budded cells PMID:7908441; null, systematic mutation set PMID:12140549
- TDA3: null, systematic mutation set PMID:20413493
- TEL2: null, classical genetics, spores germinate and give rise to microcolonies of 2-8 cells; cells are large and contain blebs or k PMID:8649421; null, systematic mutation set PMID:12140549
- TEM1 (Ras family GTPase TEM1): null, classical genetics PMID:7935462; null, systematic mutation set PMID:12140549
- TEN1: null, classical genetics PMID:11230140; null, systematic mutation set PMID:12140549; reduction of function, classical genetics PMID:32661422
- TFA1: null, classical genetics PMID:7961670; null, classical genetics PMID:10095102; null, systematic mutation set PMID:12140549
- TFA2: null, classical genetics PMID:7961670; null, systematic mutation set PMID:12140549
- TFB1 (TFIIH/NER complex subunit TFB1): null, systematic mutation set PMID:12140549
- TFB2: null, classical genetics PMID:9235928; null, systematic mutation set PMID:12140549
- TFB3: null, systematic mutation set PMID:12140549
- TFB4: null, classical genetics PMID:9235928; null, systematic mutation set PMID:12140549
- TFC1: null, classical genetics PMID:2052571; null, systematic mutation set PMID:12140549
- TFC3: null, classical genetics PMID:1279682; null, systematic mutation set PMID:12140549
- TFC4: null, classical genetics PMID:8387209; null, systematic mutation set PMID:12140549
- TFC6: null, classical genetics PMID:9418847; null, systematic mutation set PMID:12140549
- TFC7: null, classical genetics PMID:9584160
- TFC8: null, classical genetics PMID:10567530; null, systematic mutation set PMID:12140549
- TFG1: null, classical genetics PMID:7995524; null, systematic mutation set PMID:12140549
- TFG2: null, systematic mutation set PMID:12140549
- THG1: null, systematic mutation set PMID:12140549
- THI80: null, systematic mutation set PMID:12140549
- THS1: null, systematic mutation set PMID:12140549; null, classical genetics PMID:25416776
- TIF11: null, classical genetics PMID:7559407; null, systematic mutation set PMID:12140549; null, classical genetics, gcn2∆ background PMID:16193068; 1 more
- TIF34: null, systematic mutation set PMID:12140549
- TIF35: null, systematic mutation set PMID:12140549
- TIF4631 (translation initiation factor eIF4G): null, classical genetics PMID:21139564
- TIF5 (translation initiation factor eIF5): null, systematic mutation set PMID:12140549
- TIF6: null, classical genetics PMID:10206977; null, systematic mutation set PMID:12140549
- TIM10: null, classical genetics, germination unaffected; mitotic growth impaired after ~5 cell divisions PMID:9236772; null, systematic mutation set PMID:12140549
- TIM12: null, classical genetics PMID:8663351; null, systematic mutation set PMID:12140549
- TIM17: null, classical genetics PMID:8050569; null, classical genetics, spores arrest growth after 3-5 divisions; >95% arrest unbudded PMID:7919535; null, systematic mutation set PMID:12140549
- TIM18: null, classical genetics, glucose medium PMID:10637294
- TIM22: null, classical genetics PMID:8955274; null, systematic mutation set PMID:12140549
- TIM23: null, classical genetics, all spores arrest growth after 3-5 divisions; >90% arrest unbudded PMID:8354690; null, systematic mutation set PMID:12140549; overexpression, systematic mutation set PMID:16455487; 1 more
- TIM44: reduction of function, classical genetics PMID:10352014; null, classical genetics PMID:1396562; null, systematic mutation set PMID:12140549; 1 more
- TIM50: null, systematic mutation set PMID:12140549; null, classical genetics PMID:12574118; null, classical genetics, 100% of cells in the inviable microcolonies are unbudded PMID:11274415
- TIM54: null, classical genetics, spores germinated, underwent ~8 cell divisions, then arrested as unbudded cells PMID:9412462; null, systematic mutation set PMID:12140549
- TIM9: null, classical genetics PMID:9822593; null, classical genetics PMID:9889188; null, classical genetics PMID:19037098; 1 more
- TIP20: unspecified, classical genetics PMID:9639310; null, classical genetics PMID:8334998; null, systematic mutation set PMID:12140549
- TIP41: overexpression, systematic mutation set PMID:16455487
- TLG1: null, systematic mutation set PMID:12140549; overexpression, systematic mutation set PMID:16455487
- TMA108: null, systematic mutation set PMID:20413493
- TOA1: null, classical genetics PMID:1546313; null, systematic mutation set PMID:12140549
- TOA2: null, classical genetics PMID:1546313; null, systematic mutation set PMID:12140549
- TOF2: null, homozygous diploid, systematic mutation set, elevated temperature (37°C), ploidy-specific thermosensitive; tetraploid derivative of the homozygous gene deletion collection st PMID:17024086
- TOM20: null, systematic mutation set PMID:12140549
- TOM22: null, systematic mutation set PMID:12140549
- TOM40: null, classical genetics PMID:2250717; null, systematic mutation set PMID:12140549
- TOP2: null, systematic mutation set PMID:12140549
- TOP3: null, homozygous diploid, systematic mutation set, elevated temperature (37°C), ploidy-specific thermosensitive; tetraploid derivative of the homozygous gene deletion collection st PMID:17024086
- TOR2: null, systematic mutation set PMID:12140549
- TPI1: null, systematic mutation set PMID:12140549
- TPK1: overexpression, large-scale survey PMID:1468625; overexpression, systematic mutation set PMID:16455487
- TPK2: overexpression, systematic mutation set PMID:16455487
- TPK3: overexpression, systematic mutation set PMID:16455487
- TPT1: null, classical genetics PMID:10028187; null, systematic mutation set PMID:12140549
- TRA1: null, classical genetics PMID:9756893
- TRE2: null, systematic mutation set PMID:12140549
- TRL1: null, classical genetics PMID:1537841; null, systematic mutation set PMID:12140549; null, classical genetics PMID:12933796; 1 more
- TRM112: null, systematic mutation set PMID:12140549
- TRM5: null, systematic mutation set PMID:12140549
- TRR1: null, systematic mutation set PMID:12140549
- TRR4: null, classical genetics PMID:14657028; null, systematic mutation set PMID:24453985
- TRS120: null, systematic mutation set PMID:12140549
- TRS130: null, systematic mutation set PMID:12140549
- TRS20: null, systematic mutation set PMID:12140549
- TRS23: null, systematic mutation set PMID:12140549
- TRS31: null, systematic mutation set PMID:12140549
- TRT2: null, classical genetics PMID:14657028; null, systematic mutation set PMID:24453985
- TRZ1: null, classical genetics PMID:11175785; null, systematic mutation set PMID:12140549
- TSC10: null, systematic mutation set PMID:12140549
- TSC11: null, systematic mutation set PMID:12140549
- TSC13: null, classical genetics, spores germinated but underwent only a few divisions before ceasing growth PMID:10487930; null, systematic mutation set PMID:12140549; reduction of function, classical genetics PMID:17463005
- TSR1: null, systematic mutation set PMID:12140549
- TSR4: null, systematic mutation set PMID:12140549
- TTI1: null, classical genetics PMID:10095102; null, systematic mutation set PMID:12140549
- TTI2: null, classical genetics PMID:21552543; unspecified, classical genetics PMID:27172216
- TUB1: null, systematic mutation set PMID:12140549
- TUB2: overexpression, large-scale survey PMID:1468625; null, systematic mutation set PMID:12140549; reduction of function, classical genetics PMID:23001566; 2 more
- TUB4 (gamma-tubulin): null, classical genetics PMID:8557744; null, systematic mutation set PMID:12140549; conditional, homozygous diploid, elevated temperature (35°C), ploidy-specific lethality; tetraploid derivative of the ts allele is temperature sensitive at 35°C a PMID:17024086; 1 more
- TVP18: overexpression, systematic mutation set PMID:16455487
- TYS1: null, classical genetics PMID:9294037; null, systematic mutation set PMID:12140549; reduction of function, classical genetics PMID:36307205
- TYW1: overexpression, systematic mutation set PMID:16455487
- UAF30: null, systematic mutation set PMID:20413493
- UBA1: null, systematic mutation set PMID:12140549
- UBA2: null, systematic mutation set PMID:12140549
- UBC1: null, systematic mutation set PMID:12140549; null, systematic mutation set PMID:20413493
- UBC9: null, systematic mutation set PMID:12140549
- UBP8: null, classical genetics, glucose (0.25%), absence of growth on non-fermentable low glucose PMID:27741413
- UFD1: null, classical genetics, spores germinate and form about 20 misshapen cells before growth arrest PMID:7615550; null, systematic mutation set PMID:12140549
- UFE1: null, classical genetics PMID:8929391; null, systematic mutation set PMID:12140549
- UGO1: overexpression, systematic mutation set PMID:16455487
- UGP1: null, classical genetics PMID:10095102; null, systematic mutation set PMID:12140549
- ULP1: null, classical genetics PMID:10094048; null, classical genetics, asynchronous growth arrest; 85-90% of cells in 50-100 cell microcolonies arrest as large-budded cell PMID:10094048; null, systematic mutation set PMID:12140549; 1 more
- ULP2: null, systematic mutation set PMID:12140549
- URA6: null, systematic mutation set PMID:12140549
- URB1 (Urb1p): null, systematic mutation set PMID:12140549
- URB2 (ribosome biogenesis protein URB2): null, classical genetics, microcolonies of between 20-50 cells observed after 3 days PMID:9301024; null, systematic mutation set PMID:12140549
- USB1: null, homozygous diploid, systematic mutation set PMID:11470404; null, systematic mutation set PMID:12140549; overexpression, systematic mutation set PMID:16455487; 1 more
- USE1 (SNAP receptor USE1): null, classical genetics PMID:10669874; null, systematic mutation set PMID:12140549
- USO1 (Uso1p): null, classical genetics PMID:2010462; null, systematic mutation set PMID:12140549; null, systematic mutation set PMID:20413493
- UTP10: null, systematic mutation set PMID:12140549
- UTP11: null, systematic mutation set PMID:12140549
- UTP13: null, systematic mutation set PMID:12140549
- UTP14: null, systematic mutation set PMID:12140549
- UTP15: null, systematic mutation set PMID:12140549
- UTP18: null, classical genetics PMID:10509023; null, systematic mutation set PMID:12140549
- UTP20: null, systematic mutation set PMID:12140549
- UTP21 (rRNA-processing protein UTP21): null, systematic mutation set PMID:12140549
- UTP22: null, systematic mutation set PMID:12140549
- UTP23: null, systematic mutation set PMID:12140549; null, classical genetics PMID:16769905; repressible, classical genetics PMID:16769905; 1 more
- UTP25: null, systematic mutation set PMID:12140549; repressible, classical genetics PMID:20528918
- UTP4: null, systematic mutation set PMID:12140549
- UTP5: null, systematic mutation set PMID:12140549
- UTP6: null, systematic mutation set PMID:12140549
- UTP7: null, systematic mutation set PMID:12140549
- UTP8: null, systematic mutation set PMID:12140549
- UTP9: null, systematic mutation set PMID:12140549
- UTR1: null, systematic mutation set PMID:20413493
- UTR5: null, systematic mutation set PMID:12140549
- VAM3: overexpression, systematic mutation set PMID:16455487
- VAS1: null, systematic mutation set PMID:12140549; null, classical genetics PMID:30755616
- VHT1: null, systematic mutation set PMID:12140549
- VIK1 (Vik1p): null, homozygous diploid, systematic mutation set, elevated temperature (37°C), ploidy-specific thermosensitive; tetraploid derivative of the homozygous gene deletion collection st PMID:17024086
- VIP1: overexpression, classical genetics, low phosphate, overexpression of the isolated kinase domain is lethal for cells grown on low phosphate-containing m PMID:39966396
- VPS16: null, systematic mutation set PMID:20413493
- VPS30: null, classical genetics, nitrogen starvation, essential for autophagy; inviable after 3 day nitrogen starvation followed by transfer to rich media PMID:32693712
- VPS34: null, systematic mutation set PMID:20413493
- VPS75: null, systematic mutation set PMID:20413493
- VRG4: null, systematic mutation set PMID:12140549
- VTC4: null, classical genetics PMID:10407272
- VTI1: null, classical genetics PMID:9199167; null, systematic mutation set PMID:12140549
- WBP1: null, systematic mutation set PMID:12140549
- WHI3: overexpression, classical genetics, YEP raffinose galactose PMID:11290704
- WRS1: null, classical genetics PMID:9046085; null, systematic mutation set PMID:12140549
- WTM2: overexpression, systematic mutation set PMID:16455487
- YAE1: null, systematic mutation set PMID:12140549
- YAH1: null, classical genetics PMID:10375636; null, systematic mutation set PMID:12140549
- YAL034C-B: null, systematic mutation set PMID:12140549
- YBL073W: null, systematic mutation set PMID:12140549
- YBL077W: null, systematic mutation set PMID:12140549
- YBR089W: null, systematic mutation set PMID:12140549
- YBR124W: null, systematic mutation set PMID:12140549
- YBR190W: null, systematic mutation set PMID:12140549
- YCG1: null, classical genetics PMID:10811823; null, systematic mutation set PMID:12140549
- YCL041C: null, systematic mutation set PMID:12140549
- YCR013C: null, systematic mutation set PMID:12140549
- YCS4: null, classical genetics PMID:10811823; null, systematic mutation set PMID:12140549
- YDL016C: null, systematic mutation set PMID:12140549
- YDL152W: null, systematic mutation set PMID:12140549
- YDL163W: null, systematic mutation set PMID:12140549
- YDL196W: null, systematic mutation set PMID:12140549
- YDL221W: null, systematic mutation set PMID:12140549
- YDR053W: null, systematic mutation set PMID:12140549
- YDR187C: null, systematic mutation set PMID:12140549
- YDR327W: null, systematic mutation set PMID:12140549
- YDR341C: null, systematic mutation set PMID:12140549
- YDR355C: null, systematic mutation set PMID:12140549
- YDR396W: null, systematic mutation set PMID:12140549
- YDR413C: null, systematic mutation set PMID:12140549
- YDR526C: null, systematic mutation set PMID:12140549
- YEF3: null, systematic mutation set PMID:12140549
- YFH1: null, systematic mutation set PMID:12140549
- YGL069C: null, systematic mutation set PMID:12140549
- YGL074C: null, systematic mutation set PMID:12140549
- YGL102C: null, systematic mutation set PMID:12140549
- YGL239C: null, systematic mutation set PMID:12140549
- YGR073C: null, systematic mutation set PMID:12140549
- YGR114C: null, systematic mutation set PMID:12140549
- YGR115C: null, systematic mutation set PMID:12140549
- YGR190C: null, systematic mutation set PMID:12140549
- YGR265W: null, systematic mutation set PMID:12140549
- YHC1: null, systematic mutation set PMID:12140549
- YHR020W: null, systematic mutation set PMID:12140549
- YIF1 (protein transporter YIF1): null, systematic mutation set PMID:12140549
- YIP1: null, classical genetics PMID:9724632; null, systematic mutation set PMID:12140549
- YIP3: overexpression, classical genetics PMID:16002643
- YJL009W: null, systematic mutation set PMID:12140549
- YJL015C: null, systematic mutation set PMID:12140549
- YJL032W: null, systematic mutation set PMID:12140549
- YJL086C: null, systematic mutation set PMID:12140549
- YJL195C: null, systematic mutation set PMID:12140549
- YJL202C: null, systematic mutation set PMID:12140549
- YJR023C: null, systematic mutation set PMID:12140549
- YJU2 (mRNA splicing protein YJU2): null, classical genetics PMID:1626433; null, systematic mutation set PMID:12140549
- YKL036C: null, systematic mutation set PMID:12140549
- YKL083W: null, systematic mutation set PMID:12140549
- YKL111C: null, systematic mutation set PMID:12140549
- YKL153W: null, systematic mutation set PMID:12140549
- YKR075C: null, systematic mutation set PMID:20413493
- YKT6 (palmitoyltransferase YKT6): null, classical genetics PMID:9211930; null, systematic mutation set PMID:12140549; reduction of function, classical genetics PMID:33025734; 3 more
- YLH47 (Ylh47p): overexpression, systematic mutation set PMID:16455487
- YLL037W: null, systematic mutation set PMID:12140549
- YLR076C: null, systematic mutation set PMID:12140549
- YLR101C: null, systematic mutation set PMID:12140549
- YLR140W: null, systematic mutation set PMID:12140549
- YLR198C: null, systematic mutation set PMID:12140549
- YLR230W: null, systematic mutation set PMID:12140549
- YLR311C: overexpression, systematic mutation set PMID:16455487
- YLR317W: null, systematic mutation set PMID:12140549
- YLR339C: null, systematic mutation set PMID:12140549
- YLR379W: null, systematic mutation set PMID:12140549
- YLR458W: null, systematic mutation set PMID:12140549
- YML6: null, systematic mutation set PMID:12140549; null, systematic mutation set PMID:20413493
- YMR290W-A: null, systematic mutation set PMID:12140549
- YND1: overexpression, systematic mutation set PMID:16455487
- YNL028W: overexpression, systematic mutation set PMID:16455487
- YNL114C: null, systematic mutation set PMID:12140549
- YNL150W: null, systematic mutation set PMID:12140549
- YOL134C: null, homozygous diploid, systematic mutation set PMID:11470404; null, systematic mutation set PMID:12140549
- YOR102W: null, systematic mutation set PMID:12140549
- YOR146W: null, systematic mutation set PMID:12140549
- YOR169C: null, systematic mutation set PMID:12140549
- YOR203W: null, systematic mutation set PMID:12140549
- YOR218C: null, systematic mutation set PMID:12140549
- YOR282W: null, systematic mutation set PMID:12140549
- YOS1: null, systematic mutation set PMID:16510898
- YPD1: null, systematic mutation set PMID:12140549
- YPI1: null, systematic mutation set PMID:12140549
- YPL044C: null, systematic mutation set PMID:12140549
- YPL142C: null, systematic mutation set PMID:12140549
- YPL238C: null, systematic mutation set PMID:12140549
- YPL251W: null, systematic mutation set PMID:12140549
- YPP1: null, systematic mutation set PMID:12140549; null, classical genetics PMID:17576801
- YPR015C: null, systematic mutation set PMID:20413493
- YPR136C: null, systematic mutation set PMID:12140549
- YPR142C: null, systematic mutation set PMID:12140549
- YPR177C: null, systematic mutation set PMID:12140549; overexpression, systematic mutation set PMID:16455487
- YPT1: null, classical genetics PMID:3302675; null, systematic mutation set PMID:12140549
- YRA1: null, systematic mutation set PMID:12140549
- YRB1: null, classical genetics PMID:7836422; null, systematic mutation set PMID:12140549
- YRB2: null, systematic mutation set PMID:12140549
- YSF3 (U2 snRNP complex subunit YSF3): null, classical genetics, metabolic depletion results in splicing arrest PMID:16314500; null, systematic mutation set PMID:16510898
- YSH1: null, classical genetics PMID:8929408; null, systematic mutation set PMID:12140549
- YTH1: null, systematic mutation set PMID:12140549
- YTM1: null, systematic mutation set PMID:12140549; dominant negative, classical genetics PMID:20542003; overexpression, classical genetics PMID:20542003
- ZIM17: null, systematic mutation set PMID:12140549; null, classical genetics PMID:15992824
- ZPR1: null, classical genetics PMID:9852145; unspecified, classical genetics PMID:9852145; null, systematic mutation set PMID:12140549
- ZWF1: null, systematic mutation set PMID:20413493

Identifier: APO:0000112
Parent terms: is a essentiality
Child terms with annotated genes: inviable (glucitol) (1); inviable (sirolimus) (1); inviable (galactose) (1)
